Organism: Homo sapiens
Source: Enrichr library Rare Diseases AutoRIF Gene Lists
Set type: genes associated with a disease
Resource: https://amp.pharm.mssm.edu/geneshot/

Genes (62):
- AIDA (axin interactor, dorsalization associated)
- AQP4 (aquaporin 4)
- ARHGEF1 (Rho guanine nucleotide exchange factor 1)
- ARHGEF12 (Rho guanine nucleotide exchange factor 12)
- B3GALNT2 (beta-1,3-N-acetylgalactosaminyltransferase 2)
- B4GAT1 (beta-1,4-glucuronyltransferase 1)
- C2 (complement C2)
- COL6A1 (collagen type VI alpha 1 chain)
- COL6A2 (collagen type VI alpha 2 chain)
- COL6A3 (collagen type VI alpha 3 chain)
- CRPPA (CDP-L-ribitol pyrophosphorylase A)
- DAG1 (dystroglycan 1)
- DMD (dystrophin)
- DOLK (dolichol kinase)
- DPM1 (dolichyl-phosphate mannosyltransferase subunit 1, catalytic)
- DPM2 (dolichyl-phosphate mannosyltransferase subunit 2, regulatory)
- DPM3 (dolichyl-phosphate mannosyltransferase subunit 3, regulatory)
- EDA (ectodysplasin A)
- ERG (ETS transcription factor ERG)
- FKRP (fukutin related protein)
- FKTN (fukutin)
- FOXP1 (forkhead box P1)
- GAL (galanin and GMAP prepropeptide)
- GMPPB (GDP-mannose pyrophosphorylase B)
- GNE (glucosamine (UDP-N-acetyl)-2-epimerase/N-acetylmannosamine kinase)
- GPT (glutamic--pyruvic transaminase)
- GSN (gelsolin)
- HPGDS (hematopoietic prostaglandin D synthase)
- ICAM1 (intercellular adhesion molecule 1)
- KIT (KIT proto-oncogene, receptor tyrosine kinase)
- L1CAM (L1 cell adhesion molecule)
- LAMA2 (laminin subunit alpha 2)
- LARGE2 (LARGE xylosyl- and glucuronyltransferase 2)
- LMNA (lamin A/C)
- LRP4 (LDL receptor related protein 4)
- MAL (mal, T cell differentiation protein (MAL blood group))
- MPG (N-methylpurine DNA glycosylase)
- MSI1 (musashi RNA binding protein 1)
- MTM1 (myotubularin 1)
- MUSK (muscle associated receptor tyrosine kinase)
- MYC (MYC proto-oncogene, bHLH transcription factor)
- NES (nestin)
- OTX1 (orthodenticle homeobox 1)
- PAFAH1B1 (platelet activating factor acetylhydrolase 1b regulatory subunit 1)
- PALM (paralemmin)
- PGD (phosphogluconate dehydrogenase)
- POMGNT1 (protein O-linked mannose N-acetylglucosaminyltransferase 1 (beta 1,2-))
- POMK (protein O-mannose kinase)
- POMT1 (protein O-mannosyltransferase 1)
- POMT2 (protein O-mannosyltransferase 2)
- PTGS2 (prostaglandin-endoperoxide synthase 2)
- RHO (rhodopsin)
- RIC8A (RIC8 guanine nucleotide exchange factor A)
- RXYLT1 (ribitol xylosyltransferase 1)
- SATB2 (SATB homeobox 2)
- SLC1A1 (solute carrier family 1 member 1)
- SLC1A2 (solute carrier family 1 member 2)
- SLC1A3 (solute carrier family 1 member 3)
- SRC (SRC proto-oncogene, non-receptor tyrosine kinase)
- TBR1 (T-box brain transcription factor 1)
- TG (thyroglobulin)
- TTN (titin)

Set: Fukuyama type muscular dystrophy
